microRNA set: AACCGUU
Species: Homo sapiens
Database: miEAA, miRBase Seed family mature

microRNAs (1):
hsa-miR-451a
